Protein-lysine N-methyltransferase Activity (GO:0016279)
Homo sapiens, Enrichr library GO Molecular Function 2026

Set type: genes annotated to a Gene Ontology molecular function
Resource: http://www.geneontology.org/

Genes (57):
ANTKMT, ASH1L, ATPSCKMT, CAMKMT, CSKMT, DOT1L, EEF1AKMT1, EEF1AKMT2, EEF1AKMT3, EEF1AKMT4, EEF2KMT, EHMT1, EHMT2, ETFBKMT, EZH1, EZH2, FAM86B1, FAM86B2, HEMK2, JARID2, KMT2A, KMT2B, KMT2C, KMT2D, KMT5A,
KMT5B, KMT5C, MECOM, METTL13, METTL21A, METTL21C, METTL22, NSD1, NSD2, NSD3, PRDM16, PRDM7, PRDM9, SETBP1, SETD1A, SETD1B, SETD2, SETD3, SETD4, SETD5, SETD6, SETD7, SETDB1, SETDB2, SETMAR,
SMYD1, SMYD2, SMYD4, SMYD5, SUV39H1, SUV39H2, VCPKMT
